GO0010906 regulation of glucose metabolic process
Rattus norvegicus, miEAA, miRWalk GO mature

microRNAs (2):
rno-miR-124-3p, rno-miR-18a-5p
